Set: RNA polymerase binding
Species: Homo sapiens
Database: Harmonizome dataset GO Molecular Function Annotations 2023
Description: Interacting selectively and non-covalently with an RNA polymerase molecule or complex. (Gene Ontology, GO_0070063)
Link: http://amigo.geneontology.org/amigo/term/GO:0070063
Set type: molecular function
Association: gene-molecular function associations from curated gene annotations
Measurement: association by literature curation

Genes (18):
ANP32B BIN1 BRCA1 CCNT1 CCNT2 DHX9 NEDD4 PABPN1 PHRF1 PKN2 PPIB SCAF8 STOM TAF10 TCERG1 TCERG1L YTHDC2 ZFP36
